GO term: negative regulation of fat cell differentiation
Species: Xenopus tropicalis
Database: Gene Ontology annotations
Description: Any process that stops, prevents, or reduces the frequency, rate or extent of adipocyte differentiation.
Identifier: GO:0045599
Synonyms: down regulation of fat cell differentiation; down-regulation of fat cell differentiation; downregulation of fat cell differentiation; negative regulation of adipocyte cell differentiation; negative regulation of adipocyte differentiation
Parent terms: is a negative regulation of cell differentiation; is a regulation of fat cell differentiation
Regulates: negatively regulates fat cell differentiation
Child terms with annotated genes: negative regulation of brown fat cell differentiation (1)
Aspect: biological process
Evidence codes: IBA biological aspect of ancestor; ISS sequence or structural similarity

Genes annotated directly (3):
- enpp1 (ectonucleotide pyrophosphatase/phosphodiesterase 1): involved in, IBA
- wwtr1 (WW domain containing transcription regulator 1): involved in, IBA
- zfp36l2 (ZFP36 ring finger protein-like 2): acts upstream of or within, ISS

Further genes annotated to more specific terms (1):
flcn
